TG(20:2n6/20:2n6/20:3n6)
Homo sapiens, Harmonizome dataset HMDB Metabolites of Enzymes

Link: http://www.hmdb.ca/metabolites/HMDB53486
Set type: metabolite
Association: protein-metabolite associations by manual literature curation
Measurement: association by literature curation

Genes (34):
LIPC, CES1, DGAT1, MOGAT3, APOB, CD36, DGAT2, LIPE, LIPA, SLC27A1, CETP, PNLIPRP1, LPL, APOA5, APOE, PNPLA3, PLB1, LIPF, PNLIPRP2, PNLIP, MGLL, CEL, MTTP, CPT2, APOA1,
APOC3, MOGAT1, CPT1B, APOA4, PNPLA4, MOGAT2, P4HB, LIPG, CPT1A
